Conus mustelinus: curated Gene Ontology annotations
Source: UniProt-GOA
Evidence codes: EXP inferred from experiment

extracellular region (cellular component, GO:0005576)
- P0C8S6 (Conolysin-Mt1): located in, EXP PMID:17927208
- C3VVN5 (Alpha-conotoxin Ms20.3): located in, EXP PMID:19393680
